Organism: Mus musculus
Source: Mouse Genome Informatics, Mammalian Phenotype annotations of single-gene genotypes

Genes whose perturbation gives this phenotype (26):
- Ahctf1 (AT hook containing transcription factor 1): Ahctf1<tm1Taga>/Ahctf1<tm1Taga> PMID:15507119
- Cdk7 (cyclin dependent kinase 7): Cdk7<Gt(D032B11)Wrst>/Cdk7<Gt(D032B11)Wrst> PMID:22505032
- Cdx2 (caudal type homeobox 2): Cdx2<tm1Fbe>/Cdx2<tm1Fbe> PMID:15788452
- Chordc1 (cysteine and histidine rich domain containing 1): Chordc1<tm1Mbra>/Chordc1<tm1Mbra> PMID:20230755
- Cops5 (COP9 signalosome subunit 5): Cops5<tm1Fxc>/Cops5<tm1Fxc> PMID:20802511
- Dab2 (disabled 2, mitogen-responsive phosphoprotein): Dab2<tm1.1Cpr>/Dab2<tm1.1Cpr> PMID:11927540
- Dad1 (defender against cell death 1): Dad1<tm1Brw>/Dad1<tm1Brw> PMID:10748466
- Dmbt1 (deleted in malignant brain tumors 1): Dmbt1<tm1Qaa>/Dmbt1<tm1Qaa> PMID:15452149
- Gins1 (GINS complex subunit 1): Gins1<tm1Ntak>/Gins1<tm1Ntak> PMID:16287864
- Hspa5 (heat shock protein family A (Hsp70) member 5): Hspa5<tm1.1Alee>/Hspa5<tm1.1Alee> PMID:16847323
- Kat8 (K(lysine) acetyltransferase 8): Kat8<tm1.1Avo>/Kat8<tm1.1Avo> PMID:18541669
- Mad2l1 (MAD2 mitotic arrest deficient-like 1): Mad2l1<tm1Sorg>/Mad2l1<tm1Sorg> PMID:10892650
- Nanog (Nanog homeobox): Nanog<Gt(D042B07)Wrst>/Nanog<Gt(D042B07)Wrst> PMID:20435031; Nanog<Gt(D047A12)Wrst>/Nanog<Gt(D047A12)Wrst> PMID:20435031
- Nbn (nibrin): Nbn<tm1Zqw>/Nbn<tm1Zqw> PMID:14612522
- Ncapg2 (non-SMC condensin II complex, subunit G2): Ncapg2<tm1Jdc>/Ncapg2<tm1Jdc> PMID:14729962
- Nle1 (notchless homolog 1): Nle1<tm1Cba>/Nle1<tm1Cba> PMID:16611995
- Nusap1 (nucleolar and spindle associated protein 1): Nusap1<tm1.1Gcm>/Nusap1<tm1.1Gcm> PMID:20807801
- Odc1 (ornithine decarboxylase, structural 1): Odc1<tm1Jlc>/Odc1<tm1Jlc> PMID:11533243
- Prpf19 (pre-mRNA processing factor 19): Prpf19<tm1Glri>/Prpf19<tm1Glri> PMID:17283042
- Smarca5 (SNF2 related chromatin remodeling ATPase 5): Smarca5<tm1Ais>/Smarca5<tm1Ais> PMID:14617767
- Smarcb1 (SWI/SNF related BAF chromatin remodeling complex subunit B1): Smarcb1<tm1Mya>/Smarcb1<tm1Mya> PMID:11263494
- Taf10 (TATA-box binding protein associated factor 10): Taf10<tm1.1Lzt>/Taf10<tm1.1Lzt> PMID:12773572
- Terf1 (telomeric repeat binding factor 1): Terf1<tm1Tdl>/Terf1<tm1Tdl> PMID:12944479
- Uba3 (ubiquitin-like modifier activating enzyme 3): Uba3<tm1Tchi>/Uba3<tm1Tchi> PMID:11696557
- Ube2i (ubiquitin-conjugating enzyme E2I): Ube2i<tm1.1Adej>/Ube2i<tm1.1Adej> PMID:16326389
- Zpr1 (ZPR1 zinc finger): Zpr1<tm1Rjd>/Zpr1<tm1Rjd> PMID:15767679

Further genes annotated to more specific terms (3):
Mga, Chek1, Gins4

Phenotype: abnormal inner cell mass apoptosis
the cells of the blastocyst that develop into the body of the embryo are undergoing programmed cell death
Identifier: MP:0010380
Parent terms: is a abnormal embryonic tissue cell apoptosis
Child terms with annotated genes: increased inner cell mass apoptosis (3)
